Transcription factor: ZNF488 (zinc finger protein 488)
Species: Homo sapiens
Database: ChEA3 tissue library, upper GI
Content: genes co-expressed with the factor in samples of this tissue

Co-expressed genes (300):
SLC25A5P5, TIGD3, SSTR5, HMX1, RP11-603B24.2, ULBP3, XRCC6P2, KRT9, SRP9P1, TLX1, HOXD11, SLC9A3P2, GEMIN8P4, ALPP, RP5-961K14.1, NEK2P4, RP11-500M8.7, RANP1, MTX1LP, SCD, EGFR, VAX2, KLK14, ABHD17AP4, PPIAP9,
PSPHP1, PLK1, CDC25B, MYBL2, WNT3A, RP11-989E6.13, HDGF, CCT6A, AURKA, RP11-262H14.5, PAX7, GOT2, ACTL8, HMGA1P8, HOXC13, TSSK6, FOXM1, IQCJ-SCHIP1, ALX4, COL17A1, YBX1P2, LMNB1, HOXD12, TEX19, EIF5A,
CRYBB2, C1QL4, DEFB126, HSPE1P3, EIF4H, HNRNPA1P8, GJA3, ALG1L6P, LHX3, FIBCD1, CCT5, PKM, ESPNL, AHCY, EN1, WNT7B, KRT74, SAPCD2, EEF1A1P16, FASN, RP11-5P18.10, AC018641.7, HNRNPA1P59, XRCC6, INHA,
MYOF, RPSAP76, NECAB2, POLD2P1, SSU72L5, TPX2, FAM53A, RP4-641G12.4, AL021546.6, VAV2, POTEF, G6PD, OR7C2, RP11-216L13.21, PFN1, ALPG, HTR6, FAM201B, ANXA2P1, HOXD13, NCAPD2, CHCHD2, HOXC10, RANGAP1, MCM7,
PDIA3, GAPDHP65, GAPDHP58, YBX1, UBQLN4P1, CSE1L, FSCN1, DUSP5P1, YWHAZP2, GTF2IP5, KPNA2, VOPP1, AJUBA, GAPDHP38, CDH3, YWHAG, SUMF2, HNRNPA3P10, TAGLN2, KDM1A, KCNJ5-AS1, SSU72L2, PRPS1P2, DARS2, CCT3,
RP11-458F8.1, OXCT2, HNRNPA3P12, KRT8P14, RP11-571M6.15, RPL9P29, HSPD1, ITGB4, CCT5P2, NUP188, UNC13D, FERMT1, SLC7A8, EIF4A1P7, POM121, SPANXA1, SPANXA2, ANLN, POTEKP, ACTBP1, CYP26C1, CAPN1, CHCHD2P8, PADI3, LPCAT1,
ACTG1P24, KRT8P13, RP11-146E13.5, NUP210, IRAK1, CCDC187, ST13P13, HNRNPA1P26, MTSS2, KRT8P48, RP11-244F12.1, SF3B3, GOLGA8K, CTD-2033A16.2, HOXC9, EIF3B, TSSK5P, GAPDHP69, PCNPP1, CEP55, RP11-540B6.2, KCNH4, SENP3-EIF4A1, TUBB4B, ANXA8,
AGRN, PGAM1, EMX1, CTD-3074O7.11, RP11-61N20.3, AC002985.3, NUTM2F, SETP14, ZNF572, CS, KLK6, EFNA2, TPI1P2, RFWD3, SLC25A5, AC013268.3, UGT1A3, LGALS3BP, RPN2, HSP90AB1, EEF1A2, MCM4, SNRPFP1, SLC3A2, POLR2A,
TVP23C-CDRT4, PKDREJ, TPD52L2, KRT18P28, ANKRD63, BNIP3P11, PXN, PPIAL4C, ANKRD52, KRT8P5, CHCHD2P2, KLK9, HSPE1-MOB4, AC090945.1, RANP6, SH2D2A, RP11-550F7.1, ACTG1P15, RP11-447H19.1, ELF4, RP11-390G14.1, MSN, HNRNPKP1, LAMA5, RP5-850E9.3,
CTD-2313D3.1, ITGA6, RPS2P5, AC097711.1, CTC-308K20.3, NOLC1, ATOH7, EEF1A1P26, HNRNPA1P28, EIF5AP4, RP11-565P22.6, NSUN2, ARF3, RP11-761N21.2, EIF3C, OAS3, RP11-274B21.4, SPR, LMNA, SCDP1, ADAR, VSTM5, RPS4XP3, UCN2, TP53TG5,
HSPD1P5, PPP1R26, SPINDOC, YWHAZP4, CYCSP39, ISG15, AC078899.1, ST13P4, RP11-108O10.8, PSPH, SNRPB, IMPDH1P6, NAP1L4P2, ACTBP2, USP32P3, WNT10A, HMGA1P1, RP11-766H1.1, ZNF890P, ARTN, SPANXC, BTBD16, HNRNPA3P1, RP11-343C2.11, UGT1A6,
PSMD2, SHMT2, CAV1, NONO, TPM3, MYH9, XRCC6P5, SMG7, H2BW1, SUPT16H, GAPDH, ACTG1P11, ACTG1P2, IARS2, SURF4, TIMCCP1, GABRD, ATP1A1, PCNA, SLC7A5, IARS1, MCM2, GPC1, ARHGDIA, EIF4A1P10
